GO term: G protein-coupled glutamate receptor signaling pathway
Species: Canis lupus familiaris
Database: Gene Ontology annotations
Description: A G protein-coupled receptor signaling pathway initiated by glutamate binding to its receptor on the surface of a target cell, and ending with the regulation of a downstream cellular process.
Identifier: GO:0007216
Synonyms: G-protein coupled glutamate receptor signaling pathway; metabotropic glutamate receptor signaling pathway; metabotropic glutamate receptor signalling pathway
Parent terms: is a G protein-coupled receptor signaling pathway; is a glutamate receptor signaling pathway
Child terms with annotated genes: adenylate cyclase-inhibiting G protein-coupled glutamate receptor signaling pathway (9); phospholipase C-activating G protein-coupled glutamate receptor signaling pathway (2)
Aspect: biological process
Evidence codes: IBA biological aspect of ancestor; IEA electronic annotation

Genes annotated directly (8):
- HOMER2 (homer scaffold protein 2): involved in, IEA
- GRM1 (glutamate metabotropic receptor 1): involved in, IBA
- GRIK3 (glutamate ionotropic receptor kainate type subunit 3): involved in, IEA
- GRM7 (glutamate metabotropic receptor 7): involved in, IBA
- HOMER3 (homer scaffold protein 3): involved in, IEA; IBA
- TRPM1 (transient receptor potential cation channel subfamily M member 1): involved in, IEA
- HOMER1 (homer scaffold protein 1): involved in, IEA; IBA
- GRM8 (glutamate metabotropic receptor 8): involved in, IBA

Genes annotated directly: involved in, IBA; IEA (5):
GRM4, GRM6, GRM3, GRM2, GRM5
